# arachidonate epoxygenase activity

Organism: Xenopus tropicalis
Source: Gene Ontology annotations
Aspect: molecular function
Evidence codes: IBA biological aspect of ancestor

Catalysis of an NADPH- and oxygen-dependent reaction that converts arachidonic acid to a cis-epoxyeicosatrienoic acid.

Genes annotated directly: enables, IBA (23):
MGC69353, LOC116406635, cyp2c8, cyp2a6.5, LOC100497808, cyp2g1, LOC116406636, XB5880541, cyp2a6.6, cyp2c8l, LOC100497899, cyp2a6.3, cyp2a13l, cyp2a6.8, cyp2c8.2, cyp2a6.7, XB5798854, cyp2a6.2, XB5919979, cyp2a6.4, XB5761350, LOC116406634, cyp2c37

Identifier: GO:0008392
Synonyms: arachidonic acid epoxygenase activity
Parent terms: is a arachidonate monooxygenase activity
